Organism: Sus scrofa
Source: Gene Ontology annotations
Aspect: molecular function
Evidence codes: IDA direct assay; IEA electronic annotation

Genes annotated directly (1):
- CALCR: enables, IDA PMID:796748; IEA

GO term: calcitonin binding
Binding to calcitonin, a peptide hormone responsible for reducing serum calcium levels by inhibiting osteoclastic bone reabsorption and promoting renal calcium excretion. It is synthesized and released by the C cells of the thyroid.
Identifier: GO:0032841
Parent terms: is a calcitonin family binding
